12082545-Table2a
Homo sapiens, Enrichr library GeneSigDB

Study: PMID:12082545
Set type: gene signatures transcribed from tables of published papers
Resource: https://pubmed.ncbi.nlm.nih.gov/22110038/

Genes (54):
- UBE4A (ubiquitination factor E4A)
- LAMA2 (laminin subunit alpha 2)
- CDS2 (CDP-diacylglycerol synthase 2)
- SPARC (secreted protein acidic and cysteine rich)
- TIMP2 (TIMP metallopeptidase inhibitor 2)
- PDGFRA (platelet derived growth factor receptor alpha)
- TCF4 (transcription factor 4)
- CD9 (CD9 molecule)
- PIAS3 (protein inhibitor of activated STAT 3)
- ENPP1 (ectonucleotide pyrophosphatase/phosphodiesterase 1)
- COPA (coat protein complex I subunit alpha)
- FBLN5 (fibulin 5)
- BSG (basigin (Ok blood group))
- RNF4 (ring finger protein 4)
- MAP3K2 (mitogen-activated protein kinase kinase kinase 2)
- DAB2 (DAB adaptor protein 2)
- HOXD8 (homeobox D8)
- RP4-568F9.7
- RP11-51B13.1
- PCDH18 (protocadherin 18)
- ABTB1 (ankyrin repeat and BTB domain containing 1)
- MLST8 (MTOR associated protein MLST8)
- MAZ (MYC associated zinc finger protein)
- EIF5B (eukaryotic translation initiation factor 5B)
- GAN (gigaxonin)
- SRF (serum response factor)
- RBP1 (retinol binding protein 1)
- FGB (fibrinogen beta chain)
- SPAG9 (sperm associated antigen 9)
- GATA2 (GATA binding protein 2)
- BAZ1A (bromodomain adjacent to zinc finger domain 1A)
- SPARCL1 (SPARC like 1)
- DDX6 (DEAD-box helicase 6)
- UBL3 (ubiquitin like 3)
- NAP1L4 (nucleosome assembly protein 1 like 4)
- IER5 (immediate early response 5)
- ST6GAL2 (ST6 beta-galactoside alpha-2,6-sialyltransferase 2)
- UCN (urocortin)
- AP003115.1
- DPYSL3 (dihydropyrimidinase like 3)
- HSPB7 (heat shock protein family B (small) member 7)
- ALDH1A1 (aldehyde dehydrogenase 1 family member A1)
- ZFP36L1 (ZFP36 like 1 zinc finger CCCH-type)
- SNCAIP (synuclein alpha interacting protein)
- TAP2 (transporter 2, ATP binding cassette subfamily B member)
- BTG2 (BTG anti-proliferation factor 2)
- TNNI3K (TNNI3 interacting kinase)
- MSH6 (mutS homolog 6)
- RAB5C (RAB5C, member RAS oncogene family)
- PRKAR2B (protein kinase cAMP-dependent type II regulatory subunit beta)
- LUM (lumican)
- ARF1 (ARF GTPase 1)
- SLC26A2 (solute carrier family 26 member 2)
- GRB14 (growth factor receptor bound protein 14)
